# MDAMB231

Organism: Homo sapiens
Source: Harmonizome dataset CCLE Cell Line Gene Expression Profiles
Set type: cell line
Association: gene-cell line associations by differential expression of gene across cell lines
Measurement: gene expression by microarray

High expression (115):
C6orf52 PLP2 MEA1 FAM170B COL13A1 MRPL14 LINC02873 CCRL2 ZFAND3 RRP36 MTCH1 NOL7 MCFD2 PPP2R5D RPPH1 CUTA ADGRE5 TTC12 NOX5 LOC285819 EVI5 ERMARD MORC4 DGCR5 CST2
CLCN4 LOC100507506 PPIL1 EHD1 RPP30 CLIC1 TRIM61 ZDHHC16 CST4 CCDC190 CRTAM ZFYVE28 EIF6 SNRPC CEP250 FOXP4 CA5BP1 TOMM6 WHR1 ESAM POLR2L CLCA1 FPR1 MRPS10 CPOX
HYI PLCZ1 PEX39 CARD19 MED20 C4BPB DYNC1H1 LOC100506895 BAD SMIM29 LOC100130938 CCDC85B RNF8 HIVEP3 SPTLC3 ROR1 CLIC6 MAP7D3 TLR8-AS1 RHEB ADGRF5 HPCAL1 KRT10-AS1 BYSL DRAP1
NSAP11 MYEOV ECI2 ACOT9 COQ4 PHYHD1 ADAMTS15 ZNF76 CMKLR2 CGAS BTN2A1 ARAF E2F7 HYLS1 KRABD1 ROBO4 STPG4 KLHDC3 GCNT2 HYDIN CTNNAL1 UNC13D DNMBP ZNF175 IL1RAPL1
OARD1 MAEL TRERF1 PGBD1 PHF1 KLHL4 OTUB2 POC1A EVI5L MYF5 ROMO1 PCNX4 MYH16 GAS2L1 PSMB1

Low expression (118):
- MPPE1 (metallophosphoesterase 1)
- CYP2C8 (cytochrome P450 family 2 subfamily C member 8)
- NSMCE2 (NSE2 SUMO ligase component of SMC5/6 complex)
- PREPL (prolyl endopeptidase like)
- RNF139 (ring finger protein 139)
- CHRNA4 (cholinergic receptor nicotinic alpha 4 subunit)
- TM2D3 (TM2 domain containing 3)
- ALOX15 (arachidonate 15-lipoxygenase)
- UGT2B15 (UDP glucuronosyltransferase family 2 member B15)
- FETUB (fetuin B)
- SH3GL2 (SH3 domain containing GRB2 like 2, endophilin A1)
- KDM4C (lysine demethylase 4C)
- ATMIN (ATM interactor)
- TAF12 (TATA-box binding protein associated factor 12)
- RBPJL (recombination signal binding protein for immunoglobulin kappa J region like)
- PPM1N (protein phosphatase, Mg2+/Mn2+ dependent 1N (putative))
- ST13 (ST13 Hsp70 interacting protein)
- TBC1D21 (TBC1 domain family member 21)
- SH2D6 (SH2 domain containing 6)
- SUDS3 (SIN3A corepressor complex component SDS3)
- RRN3 (RNA polymerase I transcription factor RRN3)
- PLPP6 (phospholipid phosphatase 6)
- RAD21-AS1 (RAD21 antisense RNA 1)
- FSAF1 (40S small subunit processome assembly factor 1)
- GCM2 (GCM transcription factor 2)
- WDR59 (WD repeat domain 59)
- PPP3R1 (protein phosphatase 3 regulatory subunit B, alpha)
- RNF187 (ring finger protein 187)
- SCN8A (sodium voltage-gated channel alpha subunit 8)
- FAM117B (family with sequence similarity 117 member B)
- NKX2-1-AS1 (NKX2-1 antisense RNA 1)
- RHOT1 (ras homolog family member T1)
- TMCC1 (transmembrane and coiled-coil domain family 1)
- NELL2 (neural EGFL like 2)
- THAP7-AS1 (THAP7 antisense RNA 1)
- PROC (protein C, inactivator of coagulation factors Va and VIIIa)
- KCNJ6 (potassium inwardly rectifying channel subfamily J member 6)
- LINC00494 (long independently transcribed non-coding RNA 494)
- SLC33A1 (solute carrier family 33 member 1)
- WASHC5 (WASH complex subunit 5)
- DUOXA1 (dual oxidase maturation factor 1)
- ZNF12 (zinc finger protein 12)
- TEKT2 (tektin 2)
- NDST4 (N-deacetylase and N-sulfotransferase 4)
- SLC2A2 (solute carrier family 2 member 2)
- PUS10 (pseudouridine synthase 10)
- LEMD3 (LEM domain containing 3)
- H2AC15 (H2A clustered histone 15)
- ATXN7L3B (ataxin 7 like 3B)
- C3orf85 (chromosome 3 open reading frame 85)
- LOC100505811
- SQLE (squalene epoxidase)
- SKIC8 (SKI8 subunit of superkiller complex)
- VPS8 (VPS8 subunit of CORVET complex)
- NDUFB9 (NADH:ubiquinone oxidoreductase subunit B9)
- SRY (sex determining region Y)
- FASTKD1 (FASTK mitochondrial RNA regulator 1)
- MAN2C1 (mannosidase alpha class 2C member 1)
- KLHL12 (kelch like family member 12)
- PTH2R (parathyroid hormone 2 receptor)
- SLC19A1 (solute carrier family 19 member 1)
- SLC16A1 (solute carrier family 16 member 1)
- DHRS4-AS1 (DHRS4 antisense RNA 1)
- NLRP14 (NLR family pyrin domain containing 14)
- GSK3B (glycogen synthase kinase 3 beta)
- PIK3R4 (phosphoinositide-3-kinase regulatory subunit 4)
- SVOP (SV2 related protein)
- BRD1 (bromodomain containing 1)
- CNTN6 (contactin 6)
- IQCB1 (IQ motif containing B1)
- CCDC87 (coiled-coil domain containing 87)
- VMO1 (vitelline membrane outer layer 1 homolog)
- ZNF638 (zinc finger protein 638)
- OR51B4 (olfactory receptor family 51 subfamily B member 4)
- KLHL42 (kelch like family member 42)
- TDRD9 (tudor domain containing 9)
- SHPRH (SNF2 histone linker PHD RING helicase)
- FAM149B1 (family with sequence similarity 149 member B1)
- BNIPL (BCL2 interacting protein like)
- H4C5 (H4 clustered histone 5)
- LINC02145 (long independently transcribed non-coding RNA 2145)
- NF2 (NF2, moesin-ezrin-radixin like (MERLIN) tumor suppressor)
- FOCAD (focadhesin)
- INTS3 (integrator complex subunit 3)
- LIPJ (lipase family member J)
- CRYGC (crystallin gamma C)
- RNF186 (ring finger protein 186)
- NLRC4 (NLR family CARD domain containing 4)
- IFNA21 (interferon alpha 21)
- SNHG20 (small nucleolar RNA host gene 20)
- SLC6A16 (solute carrier family 6 member 16)
- XCL1 (X-C motif chemokine ligand 1)
- CEP68 (centrosomal protein 68)
- DNAJC3-DT (DNAJC3 divergent transcript)
- PKD2L2 (polycystin 2 like 2, transient receptor potential cation channel)
- MTREX (Mtr4 exosome RNA helicase)
- INTS1 (integrator complex subunit 1)
- TIA1 (TIA1 cytotoxic granule associated RNA binding protein)
- FOXS1 (forkhead box S1)
- ANGEL1 (angel homolog 1)
- FUBP1 (far upstream element binding protein 1)
- NMD3 (NMD3 ribosome export adaptor)
- UBFD1 (ubiquitin family domain containing 1)
- PARN (poly(A)-specific ribonuclease)
- EIF2AK3 (eukaryotic translation initiation factor 2 alpha kinase 3)
- NSUN4 (NOP2/Sun RNA methyltransferase 4)
- RPE (ribulose-5-phosphate-3-epimerase)
- XPC (XPC complex subunit, DNA damage recognition and repair factor)
- SNAPC3 (small nuclear RNA activating complex polypeptide 3)
- MTHFD2 (methylenetetrahydrofolate dehydrogenase (NADP+ dependent) 2, methenyltetrahydrofolate cyclohydrolase)
- RBM4B (RNA binding motif protein 4B)
- TPPP (tubulin polymerization promoting protein)
- EPYC (epiphycan)
- ANKRD13C-DT (ANKRD13C divergent transcript)
- LALBA (lactalbumin alpha)
- RHBDL1 (rhomboid like 1)
- TBCK (TBC1 domain containing kinase)
- TYW2 (tRNA wybutosine-synthesizing protein 2)
